Meier-Gorlin syndrome
Homo sapiens, Enrichr library Rare Diseases AutoRIF Gene Lists

Set type: genes associated with a disease
Resource: https://amp.pharm.mssm.edu/geneshot/

Genes (33):
APC ASPM ATR ATRIP BMP5 CDC45 CDC6 CDK2 CDK5RAP2 CDT1 CEP152 CPAP CYP1B1 DYRK1A GMNN IGF1 KNL1 LMX1B MCM2 MCM5 MCPH1 ORC1 ORC2 ORC3 ORC4
ORC6 PCNT PRKRA SHOX SKP2 SRI TGFB3 UBC
